# transcription factor TFIIF complex

Organism: Macaca mulatta
Source: Gene Ontology annotations
Aspect: cellular component
Evidence codes: IBA biological aspect of ancestor; IEA electronic annotation

A general transcription initiation factor which in humans consists of a heterodimer of an alpha and a beta subunit. Helps recruit RNA polymerase II to the initiation complex and promotes translation elongation.

Genes annotated directly (1):
- GTF2F2 (general transcription factor IIF subunit 2): part of, IEA; IBA

Identifier: GO:0005674
Parent terms: is a RNA polymerase II transcription regulator complex; part of RNA polymerase II, holoenzyme
